Disease: Bietti crystalline corneoretinal dystrophy
Species: Danio rerio
Database: Alliance of Genome Resources disease annotations
Description: A retinal degeneration that is characterized by crystals in the cornea, shiny deposits on the retina and progressive atrophy of the retina, choriocapillaris and choroid, has material basis in autosomal recessive inheritance of homozygous or compound heterozygous mutation in the CYP4V2 gene on chromosome 4q35.
Identifier: DOID:0050664
Synonyms: BCD; Bietti's crystalline corneoretinal dystrophy; Bietti's crystalline dystrophy; Bietti Crystalline Dystrophy; Bietti Crystalline Retinopathy; Bietti tapetoretinal degeneration with marginal corneal dystrophy
Parent terms: is a corneal dystrophy; is a retinal disease; is a retinal degeneration
Evidence codes: IEA electronic annotation

Associated genes (2):
- cyp4v2a (cytochrome P450, family 4, subfamily V, member 2a): implicated via orthology, IEA based on CYP4V2 (Hsa), Cyp4v3 (Mmu), cyp-31A2 (Cel), cyp-31A3 (Cel)
- cyp4v2b (cytochrome P450, family 4, subfamily V, member 2b): implicated via orthology, IEA based on CYP4V2 (Hsa), Cyp4v3 (Mmu), cyp-31A2 (Cel), cyp-31A3 (Cel)
